Organism: Mus musculus
Source: Enrichr library Allen Brain Atlas
Set type: genes expressed above or below the brain average in a brain structure
Resource: http://www.brain-map.org/

Up-regulated or higher (301):
Grp, Abca12, Abca9, Abcb7, Abcc6, Abhd15, Ackr5, Acsm5, Adam20, Ahnak, Aldh1a2, Aldob, Alox12, Amn, Angptl3, Ankrd2, Ap1g2, Ap1m2, Apoc4, Arhgap28, Arhgap30, Arhgap5, Arsi, Art1, Asb1,
Aspm, Atp13a5, Atp2c1, Barx1, Bcas1, Bfsp1, Bmp2, Bnc2, Boll, Bst1, C11ORF94, C11ORF97, C12ORF29, C15ORF40, C15ORF48, C16ORF70, C1ORF185, C1ORF52, C4ORF36, C8ORF76, Calcrl, Caprin2, Cpb2, Card11, Catsperg2,
Ccdc158, Ccdc27, Ccr8, Cd14, Cd209b, Cd300a, Cd3d, Cdh19, Cdk1, Cfl2, CHST6, Ckmt2, CMTM2, Cnot6, Col1a1, Colec12, Commd1, Comtd1, Cop1, Csf2ra, CSHL1, Ctf1, Cxcr5, CYP4F22, Cyth4,
Dcaf6, Dmrt1, Dmrt3, Dnaaf4, Dpy19l4, Dpys, Dynlt5, Edn1, Eepd1, Efcab9, Egfl8, Ell3, Eng, Fam180a, Fam72a, Fcgrt, Fgf5, Fignl1, Foxd1, Gask1b, Gata6, Gatad2a, Gbp6, Ggn, Gk5,
Gli2, Glyat, Gng5, Gpc5, Gpr141, Gpr15, Gramd2a, Grn, Grpel2, Grtp1, Hdac10, Heph, Higd1c, Hipk4, Hk3, Hp, Hpgd, Hspb3, Iapp, Ikzf4, Il18r1, Il1rl1, Il24, Il2ra, Ildr1,
Irx4, Itgb7, Jmy, Katna1, Khnyn, KIAA1751, KIF4A, Knl1, Nrl, Lcn2, Lims2, Lipm, LOC102723899, Lrrc19, Ltbp4, LTO1, Ly6g6d, Lyg1, Mad2l1bp, Magee2, Mbtd1, Med1, Hgf, Mfng, Mgat4c, Mgp,
Micall2, Mill2, Atr, Mmp10, Mmp21, Mmp27, Mms22l, Mtnr1b, Myl9, Myo1f, Myocd, Nedd1, Nemp2, Neu4, Nfyc, Nid1, Nid2, Ninj2, Nkain3, Nlrc5, Notch3, Nr1h3, Nr2e3, Nt5c2, Nup160,
Nup42, Nxnl2, Nxt2, Olfml3, Or10s1, Or13a1, Or1m1, Or4d5, OR7A17, OR8H1, Otud6a, Ovca2, Parp10, Parp12, Pask, Pax3, Pax5, Pcca, Pdcd2l, Pfn4, Phex, Phgdh, Pign, Pjvk, Plch1,
Pnma3, Polq, Pop7, Ppat, Prdm6, Prf1, Prg2, Prkag3, Pth2r, Rab39a, Rab44, Rfesd, Rhbdl2, Rhoh, Ripor3, Rnase11, Rnase12, Rnase9, Rnf135, Zfp36, Rpe65, Rpl37, Rpp40, Rps27l, Rwdd4a,
S100a1, Sds, Selenbp1, Sema3d, Sema3f, Serpinb13, Spic, Serpinb7, Serpinh1, Sgk2, Sh2d1a, Skap1, Slain2, Slc16a3, Slc22a8, Slc26a11, Slc30a1, Slc38a11, Slc43a1, Slc6a12, Slc6a13, Slc6a20b, Smpdl3b, Snx4, Socs4,
Spata21, Spint1, Spint4, Srgap1, St3gal6, Stk33, Styxl2, Susd5, Sypl2, Taar9, Tas2r142-ps5, Terf2ip, Tgfb1, Thbs2, Thoc1, Tifa, Tll1, Tlr3, Tmem216, Tmem232, Tmem240, Tmem64, Tmprss11d, Tnfrsf18, Trem1,
Trnau1ap, Ttpa, Txk, Ube2l6, Ubl4b, UGT1A4, Unc45b, Unkl, Vsig10l, Vsig2, Wdsub1, Wnt3a, Wnt5b, Wrn, Xaf1, Ywhaz, Zbtb6, Zc3h7b, Zfp580, Zfp691, Zfp711, Zfyve19, ZNF35, ZNF627, Zswim2

Down-regulated or lower (300):
Aaas Aarsd1 Actbl2 Actl6a Acvr1 Adamts17 Adamts18 Adamts6 Adgrf1 Akr1b10 Aldh1a3 Alkbh1 Alpk2 Anapc13 Ankrd39 Ankrd61 Apex2 Aplf Apom Arhgdia Arl6 Armc1 Armcx5 Arpc2 Asb14
Atoh8 Atxn7l2 Auh Bbox1 Bbs5 Bcl3 Bicc1 Birc5 Brca2 Brip1 Bysl C19ORF57 C1ORF198 C22ORF23 C4ORF22 C9ORF131 Capn3 Capsl Casc3 Ccdc122 Ccdc57 Ccdc97 Ccnl1 Cdc14a Cdca7
Cep295nl Cep55 Cept1 Cftr Chrna2 Cimip2b Clk2 Cmpk1 Col2a1 Colec10 Copz1 Cryba4 Crybg2 Ctbs Cxcl16 Cyb561d2 Cyp2u1 Ddx18 Ddx47 Dedd2 Depdc7 Dlgap5 Dmbx1 Dnaaf5 Dnajb4
Dnajb7 Dnajc14 Dnhd1 Dram1 Dusp9 Dydc1 Ebpl Eef1e1 Efhd2 Efna5 Eif2s1 Eme1 Engase Entpd5 Etfdh Exoc7 Exosc4 Fabp3 Fam117a Fam117b Fam170a Fam53a Fam76a Fam81b Fcna
Fndc7 Fosl1 Fsd2 Fzd7 Galnt2 Gcnt1 Gimap4 Gnb3 Golga5 Golgb1 Gpha2 Gpr6 Gucy1b1 Hectd3 Hmbs Hmgxb3 Hoxb1 Hoxc6 Hpse2 Hsd17b10 Htt Ift27 Ift81 Il36a Irf8
Itfg2 Jam2 Junb Kcnmb4 Kctd20 Kif5c Klhl15 Klkb1 Krt14 Krt17 Krt84 Krtcap2 Lax1 Lenep Leng1 Lgr5 Lin52 Lin7c Lmod3 LOC100130301 Lpcat1 Lrrc8d Lsm1 Lsm10 Ly6g6c
Lypd3 Matcap1 Mcm4 Mcts1 Med10 Med12 Med18 Mettl9 Mgam Mier2 Mnx1 Morn1 Mospd2 Mpdu1 Mreg Mrps23 Mrps25 Msh5 Mxd3 Myl6b Myrip Nab2 Nagk Napa Ndufa7
Noxo1 Npy2r Nr2c2ap Nsun6 Nt5dc1 Obscn Onecut2 OR1S1 Or4n5 Osm Ostm1 Pak1ip1 Pcbd2 Pcdhb1 Pdcd6 Pigf Phox2a Piwil2 Plaat5 Plbd2 Plekha3 Plekhm1 Plscr4 Pnpo Polr2a
Ppcdc Ppp1r13b Ppp1r15b Ppp1r2 Ppp1r3f Prap1 Prkab1 Prkca Prlhr Prok2 Prpf18 Psmd13 Psors1c2 Ptgs2 Purg Rab4b Rala Rapsn Rbbp9 Rbks Rd3 Retreg1 Rhbdd1 Riiad1 Riox2
Ripk3 Rpl30 Rpl35 Sar1b Scarb1 Scn7a Slc10a1 Slc17a2 Slc22a16 Slc25a31 Slc35d2 Sat2 Slc5a9 Slc61a1 Slc6a15 Slc7a5 Slfnl1 Smarca4 Smu1 Snapc2 Snrpb2 Snx31 Socs3 Spcs2 Specc1l
Spmap2 Srd5a3 Srl Ssu72 Stard3nl Stk3 Sult1c2 Syk Synj2bp Taar5 Tada2b Taf6 TAS2R41 Thnsl2 Thsd1 Tigd3 Tlx2 Tm7sf2 Tmc4 Tmco6 Tmed3 Tmem117 Tmem121 Tmem209 Tmem247
Tnfrsf11b Tnfrsf8 Tnn Top3a Tph1 Trim24 Trim27 Trub1 Ube2q2 Uck1 Umod Uso1 Usp49 Utp25 Veph1 Vhl Vma22 Wdpcp Wdr74 Wnt16 Xirp2 Xrra1 Ythdc1 Zfp628 Zmym2

Gene set: subbrachial nucleus, caudal part
